microRNA set: GO0002064 epithelial cell development
Species: Rattus norvegicus
Database: miEAA, miRWalk GO mature

microRNAs (1):
rno-miR-9a-5p
